GO term: cartilage condensation
Species: Mus musculus
Database: Gene Ontology annotations
Description: The condensation of mesenchymal cells that have been committed to differentiate into chondrocytes.
Identifier: GO:0001502
Parent terms: is a cell aggregation; part of skeletal system morphogenesis; part of cartilage development
Aspect: biological process
Evidence codes: IBA biological aspect of ancestor; IDA direct assay; IEA electronic annotation; IGI genetic interaction; IMP mutant phenotype; ISO sequence orthology; ISS sequence or structural similarity

Genes annotated directly (22):
- Thra (thyroid hormone receptor alpha): acts upstream of or within, IMP PMID:9250685
- Sulf1 (sulfatase 1): involved in, ISS
- Ror2 (receptor tyrosine kinase-like orphan receptor 2): acts upstream of or within, IMP (occurs in Meckel's cartilage) PMID:14745966; IMP (occurs in maxilla) PMID:14745966; IMP (occurs in cranium) PMID:14745966; IMP (occurs in nasal capsule) PMID:14745966
- Otor (otoraplin): acts upstream of or within, IMP PMID:10998416 | involved in, IBA
- Sox9 (SRY (sex determining region Y)-box 9): acts upstream of or within, IMP PMID:10319868; IMP PMID:12414734 | involved in, ISS
- Fgf4 (fibroblast growth factor 4): acts upstream of or within, IGI with Tgfb2 PMID:8565825 | involved in, IEA
- Bmpr1b (bone morphogenetic protein receptor, type 1B): acts upstream of or within, IMP PMID:10631181
- Uncx (UNC homeobox): acts upstream of or within, IMP (occurs in T1 rib pre-cartilage condensation) PMID:10804168; IMP (occurs in T2 rib pre-cartilage condensation) PMID:10804168; IMP (occurs in T3 rib pre-cartilage condensation) PMID:10804168; IMP (occurs in T4 rib pre-cartilage condensation) PMID:10804168; 6 more
- Ccn2 (cellular communication network factor 2): acts upstream of or within, IDA PMID:15305294
- Acan (aggrecan): acts upstream of or within, IMP PMID:3070812
- Col11a1 (collagen, type XI, alpha 1): acts upstream of or within, IMP PMID:3070812
- Pkd1 (polycystin 1, transient receptor potential channel interacting): acts upstream of or within, IMP PMID:11593033
- Fgf6 (fibroblast growth factor 6): acts upstream of or within, IGI with Tgfb2 PMID:8565825 | involved in, IEA
- Mapk14 (mitogen-activated protein kinase 14): involved in, IMP PMID:17202865
- Myf5 (myogenic factor 5): acts upstream of or within, IMP (occurs in rib pre-cartilage condensation) PMID:8565825
- Sox6 (SRY (sex determining region Y)-box 6): involved in, IMP PMID:11702786; IMP PMID:14993235
- Barx2 (BarH-like homeobox 2): acts upstream of or within, IDA (occurs in forelimb bud mesenchyme) PMID:15800003; IMP (occurs in forelimb bud mesenchyme) PMID:15800003
- Mycn (Mycn proto-oncogene, bHLH transcription factor): acts upstream of or within, IMP PMID:17360777
- Wnt7a (WNT family member 7A): involved in, IEA; ISO
- Tgfb2 (transforming growth factor, beta 2): acts upstream of or within, IGI with Fgf4 PMID:8565825; IGI with Fgf6 PMID:8565825
- Col2a1 (collagen, type II, alpha 1): acts upstream of or within, IMP PMID:3070812
- Sox5 (SRY (sex determining region Y)-box 5): involved in, IMP PMID:11702786; IMP PMID:14993235
